bone morphogenesis (GO:0060349)
Danio rerio, FishEnrichr library GO Biological Process GeneRIF Predicted zscore

Set type: genes predicted for the term from their co-expression with genes already linked to it

Genes (91):
msna, tmem88a, il6st, myo18ab, kcnh6a, macf1a, actn2b, mmp14b, msrb3, mef2ca, uqcrb, plod1a, lamb1a, tnnt2a, actc2, dtnba, dlx3b, myo1ea, kdr, rbm24a, ppp2r3a, pgk1, myh10, cdh5, fgf3,
avpr1aa, tbx20, lrrc39, gata6, yap1, ism1, tgfb3, nppb, septin9a, mustn1b, cav1, akt2, trim63a, jam3b, tpm4a, popdc1, vgll4b, mmp15b, plxnb2a.1, popdc2, adgra2, gna12a, fgfrl1a, gata5, fn1a,
hspb7, vdac2, zeb1b, wwtr1, gapdh, dusp6, notch1b, trpv4, krt8, cdh2, myo1cb, mcamb, cavin1b, bmp10, mical2a, itga5, aqp8a.1, gas6, ephb4b, jag2b, creb3l2, nkx2-5, rock2a, hspb11, eng,
ldb3a, smad1, tp53bp2a, itgb1a, tbx5a, sdc2, fzd2, rnf207b, vclb, pard6gb, tgfb2, heg1, gata4, unc45b, ltbp3, inppl1a
